Organism: Homo sapiens
Source: miEAA, GO Annotations indirect mature (part 1 of 2)

microRNAs (2113):
hsa-let-7a-2-3p, hsa-let-7a-3p, hsa-let-7a-5p, hsa-let-7b-3p, hsa-let-7b-5p, hsa-let-7c-3p, hsa-let-7c-5p, hsa-let-7d-5p, hsa-let-7e-5p, hsa-let-7f-1-3p, hsa-let-7f-2-3p, hsa-let-7f-5p, hsa-let-7g-3p, hsa-let-7g-5p, hsa-let-7i-5p, hsa-miR-1-3p, hsa-miR-1-5p, hsa-miR-100-3p, hsa-miR-100-5p, hsa-miR-101-3p, hsa-miR-101-5p, hsa-miR-103a-2-5p, hsa-miR-103a-3p, hsa-miR-105-3p, hsa-miR-105-5p,
hsa-miR-106a-3p, hsa-miR-106a-5p, hsa-miR-106b-3p, hsa-miR-106b-5p, hsa-miR-107, hsa-miR-10a-3p, hsa-miR-10a-5p, hsa-miR-10b-3p, hsa-miR-10b-5p, hsa-miR-1178-3p, hsa-miR-1178-5p, hsa-miR-1179, hsa-miR-1180-3p, hsa-miR-1180-5p, hsa-miR-1182, hsa-miR-1183, hsa-miR-1184, hsa-miR-1185-1-3p, hsa-miR-1185-2-3p, hsa-miR-1185-5p, hsa-miR-1193, hsa-miR-1197, hsa-miR-1200, hsa-miR-1202, hsa-miR-1205,
hsa-miR-1206, hsa-miR-1207-3p, hsa-miR-1207-5p, hsa-miR-1208, hsa-miR-122-3p, hsa-miR-122-5p, hsa-miR-1224-3p, hsa-miR-1224-5p, hsa-miR-1225-3p, hsa-miR-1226-3p, hsa-miR-1226-5p, hsa-miR-1227-3p, hsa-miR-1227-5p, hsa-miR-1228-3p, hsa-miR-1228-5p, hsa-miR-1229-3p, hsa-miR-1229-5p, hsa-miR-122b-3p, hsa-miR-122b-5p, hsa-miR-1231, hsa-miR-1233-3p, hsa-miR-1233-5p, hsa-miR-1234-3p, hsa-miR-1236-3p, hsa-miR-1237-3p,
hsa-miR-1237-5p, hsa-miR-1238-3p, hsa-miR-1238-5p, hsa-miR-124-3p, hsa-miR-124-5p, hsa-miR-1244, hsa-miR-1245a, hsa-miR-1245b-3p, hsa-miR-1245b-5p, hsa-miR-1246, hsa-miR-1247-3p, hsa-miR-1247-5p, hsa-miR-1248, hsa-miR-1249-5p, hsa-miR-1250-3p, hsa-miR-1251-3p, hsa-miR-1251-5p, hsa-miR-1252-3p, hsa-miR-1252-5p, hsa-miR-1253, hsa-miR-1255a, hsa-miR-1255b-5p, hsa-miR-1256, hsa-miR-1257, hsa-miR-125a-3p,
hsa-miR-125a-5p, hsa-miR-125b-2-3p, hsa-miR-125b-5p, hsa-miR-126-3p, hsa-miR-126-5p, hsa-miR-1260a, hsa-miR-1260b, hsa-miR-1261, hsa-miR-1262, hsa-miR-1264, hsa-miR-1265, hsa-miR-1266-3p, hsa-miR-1266-5p, hsa-miR-1267, hsa-miR-1268a, hsa-miR-1268b, hsa-miR-127-3p, hsa-miR-127-5p, hsa-miR-1270, hsa-miR-1271-3p, hsa-miR-1271-5p, hsa-miR-1272, hsa-miR-1273h-3p, hsa-miR-1273h-5p, hsa-miR-1275,
hsa-miR-1276, hsa-miR-1277-5p, hsa-miR-1279, hsa-miR-128-1-5p, hsa-miR-128-2-5p, hsa-miR-128-3p, hsa-miR-1281, hsa-miR-1283, hsa-miR-1284, hsa-miR-1285-3p, hsa-miR-1285-5p, hsa-miR-1286, hsa-miR-1287-3p, hsa-miR-1287-5p, hsa-miR-1288-5p, hsa-miR-1289, hsa-miR-129-1-3p, hsa-miR-129-2-3p, hsa-miR-129-5p, hsa-miR-1290, hsa-miR-1291, hsa-miR-1292-3p, hsa-miR-1293, hsa-miR-1295b-3p, hsa-miR-1296-3p,
hsa-miR-1296-5p, hsa-miR-1297, hsa-miR-1298-5p, hsa-miR-1301-3p, hsa-miR-1301-5p, hsa-miR-1303, hsa-miR-1304-3p, hsa-miR-1304-5p, hsa-miR-1305, hsa-miR-1306-5p, hsa-miR-1307-3p, hsa-miR-130a-3p, hsa-miR-130b-3p, hsa-miR-130b-5p, hsa-miR-132-3p, hsa-miR-1321, hsa-miR-1322, hsa-miR-1323, hsa-miR-1324, hsa-miR-133a-5p, hsa-miR-133b, hsa-miR-134-3p, hsa-miR-134-5p, hsa-miR-1343-3p, hsa-miR-1343-5p,
hsa-miR-135a-3p, hsa-miR-135a-5p, hsa-miR-135b-3p, hsa-miR-135b-5p, hsa-miR-136-3p, hsa-miR-136-5p, hsa-miR-137-3p, hsa-miR-138-1-3p, hsa-miR-138-2-3p, hsa-miR-138-5p, hsa-miR-139-3p, hsa-miR-139-5p, hsa-miR-140-3p, hsa-miR-140-5p, hsa-miR-141-3p, hsa-miR-141-5p, hsa-miR-142-3p, hsa-miR-142-5p, hsa-miR-143-3p, hsa-miR-143-5p, hsa-miR-144-3p, hsa-miR-144-5p, hsa-miR-145-3p, hsa-miR-145-5p, hsa-miR-1468-3p,
hsa-miR-1468-5p, hsa-miR-146a-3p, hsa-miR-146a-5p, hsa-miR-146b-3p, hsa-miR-146b-5p, hsa-miR-1470, hsa-miR-147a, hsa-miR-147b-3p, hsa-miR-148a-3p, hsa-miR-148a-5p, hsa-miR-148b-3p, hsa-miR-149-3p, hsa-miR-149-5p, hsa-miR-150-3p, hsa-miR-150-5p, hsa-miR-151a-3p, hsa-miR-151a-5p, hsa-miR-151b, hsa-miR-152-3p, hsa-miR-152-5p, hsa-miR-153-3p, hsa-miR-153-5p, hsa-miR-1537-5p, hsa-miR-1538, hsa-miR-154-3p,
hsa-miR-154-5p, hsa-miR-155-3p, hsa-miR-155-5p, hsa-miR-15a-3p, hsa-miR-15a-5p, hsa-miR-15b-3p, hsa-miR-15b-5p, hsa-miR-16-1-3p, hsa-miR-16-2-3p, hsa-miR-16-5p, hsa-miR-17-3p, hsa-miR-17-5p, hsa-miR-181a-2-3p, hsa-miR-181a-3p, hsa-miR-181a-5p, hsa-miR-181b-2-3p, hsa-miR-181b-3p, hsa-miR-181b-5p, hsa-miR-181c-3p, hsa-miR-181c-5p, hsa-miR-181d-5p, hsa-miR-182-5p, hsa-miR-1825, hsa-miR-1827, hsa-miR-183-5p,
hsa-miR-184, hsa-miR-185-3p, hsa-miR-185-5p, hsa-miR-186-3p, hsa-miR-186-5p, hsa-miR-187-3p, hsa-miR-187-5p, hsa-miR-188-3p, hsa-miR-188-5p, hsa-miR-18a-3p, hsa-miR-18a-5p, hsa-miR-18b-3p, hsa-miR-18b-5p, hsa-miR-1908-5p, hsa-miR-1909-3p, hsa-miR-1909-5p, hsa-miR-190a-3p, hsa-miR-190a-5p, hsa-miR-190b-5p, hsa-miR-191-5p, hsa-miR-1910-3p, hsa-miR-1910-5p, hsa-miR-1911-3p, hsa-miR-1911-5p, hsa-miR-1913,
hsa-miR-1914-3p, hsa-miR-1914-5p, hsa-miR-1915-3p, hsa-miR-192-3p, hsa-miR-192-5p, hsa-miR-193a-3p, hsa-miR-193a-5p, hsa-miR-193b-3p, hsa-miR-193b-5p, hsa-miR-194-3p, hsa-miR-194-5p, hsa-miR-195-3p, hsa-miR-195-5p, hsa-miR-196a-3p, hsa-miR-196a-5p, hsa-miR-196b-3p, hsa-miR-196b-5p, hsa-miR-197-3p, hsa-miR-197-5p, hsa-miR-1972, hsa-miR-1976, hsa-miR-199a-3p, hsa-miR-199a-5p, hsa-miR-199b-3p, hsa-miR-199b-5p,
hsa-miR-19a-3p, hsa-miR-19a-5p, hsa-miR-19b-1-5p, hsa-miR-19b-2-5p, hsa-miR-19b-3p, hsa-miR-200a-3p, hsa-miR-200a-5p, hsa-miR-200b-3p, hsa-miR-200b-5p, hsa-miR-200c-3p, hsa-miR-202-3p, hsa-miR-202-5p, hsa-miR-203a-3p, hsa-miR-204-3p, hsa-miR-204-5p, hsa-miR-205-3p, hsa-miR-205-5p, hsa-miR-2052, hsa-miR-2053, hsa-miR-2054, hsa-miR-206, hsa-miR-208a-3p, hsa-miR-208a-5p, hsa-miR-208b-3p, hsa-miR-208b-5p,
hsa-miR-20a-3p, hsa-miR-20a-5p, hsa-miR-20b-5p, hsa-miR-21-3p, hsa-miR-21-5p, hsa-miR-210-3p, hsa-miR-210-5p, hsa-miR-211-3p, hsa-miR-211-5p, hsa-miR-2110, hsa-miR-2113, hsa-miR-2114-3p, hsa-miR-2114-5p, hsa-miR-2115-5p, hsa-miR-2116-3p, hsa-miR-2117, hsa-miR-212-3p, hsa-miR-212-5p, hsa-miR-214-3p, hsa-miR-214-5p, hsa-miR-215-3p, hsa-miR-215-5p, hsa-miR-216a-3p, hsa-miR-216a-5p, hsa-miR-216b-3p,
hsa-miR-216b-5p, hsa-miR-217-5p, hsa-miR-218-1-3p, hsa-miR-218-5p, hsa-miR-219a-2-3p, hsa-miR-219b-3p, hsa-miR-22-3p, hsa-miR-221-3p, hsa-miR-222-3p, hsa-miR-222-5p, hsa-miR-223-3p, hsa-miR-223-5p, hsa-miR-224-3p, hsa-miR-224-5p, hsa-miR-2276-3p, hsa-miR-2276-5p, hsa-miR-2277-3p, hsa-miR-2278, hsa-miR-2355-5p, hsa-miR-2392, hsa-miR-23a-3p, hsa-miR-23a-5p, hsa-miR-23b-3p, hsa-miR-23b-5p, hsa-miR-24-1-5p,
hsa-miR-24-3p, hsa-miR-2467-3p, hsa-miR-2467-5p, hsa-miR-25-3p, hsa-miR-25-5p, hsa-miR-2681-5p, hsa-miR-2682-3p, hsa-miR-2682-5p, hsa-miR-26a-1-3p, hsa-miR-26a-2-3p, hsa-miR-26a-5p, hsa-miR-26b-3p, hsa-miR-26b-5p, hsa-miR-27a-3p, hsa-miR-27a-5p, hsa-miR-27b-3p, hsa-miR-27b-5p, hsa-miR-28-3p, hsa-miR-28-5p, hsa-miR-2861, hsa-miR-2909, hsa-miR-296-3p, hsa-miR-296-5p, hsa-miR-297, hsa-miR-298,
hsa-miR-299-3p, hsa-miR-29a-3p, hsa-miR-29a-5p, hsa-miR-29b-1-5p, hsa-miR-29b-2-5p, hsa-miR-29b-3p, hsa-miR-29c-3p, hsa-miR-300, hsa-miR-301a-3p, hsa-miR-301a-5p, hsa-miR-301b-3p, hsa-miR-301b-5p, hsa-miR-302a-3p, hsa-miR-302a-5p, hsa-miR-302b-3p, hsa-miR-302b-5p, hsa-miR-302c-3p, hsa-miR-302c-5p, hsa-miR-302d-3p, hsa-miR-302d-5p, hsa-miR-302e, hsa-miR-302f, hsa-miR-3064-3p, hsa-miR-3065-3p, hsa-miR-3065-5p,
hsa-miR-3074-3p, hsa-miR-3074-5p, hsa-miR-30a-3p, hsa-miR-30a-5p, hsa-miR-30b-3p, hsa-miR-30b-5p, hsa-miR-30c-1-3p, hsa-miR-30c-2-3p, hsa-miR-30c-5p, hsa-miR-30d-3p, hsa-miR-30d-5p, hsa-miR-30e-3p, hsa-miR-30e-5p, hsa-miR-31-5p, hsa-miR-3115, hsa-miR-3116, hsa-miR-3118, hsa-miR-3119, hsa-miR-3120-3p, hsa-miR-3120-5p, hsa-miR-3121-3p, hsa-miR-3121-5p, hsa-miR-3122, hsa-miR-3123, hsa-miR-3124-3p,
hsa-miR-3125, hsa-miR-3126-3p, hsa-miR-3126-5p, hsa-miR-3127-3p, hsa-miR-3127-5p, hsa-miR-3128, hsa-miR-3129-5p, hsa-miR-3130-3p, hsa-miR-3130-5p, hsa-miR-3132, hsa-miR-3133, hsa-miR-3134, hsa-miR-3135a, hsa-miR-3135b, hsa-miR-3136-3p, hsa-miR-3136-5p, hsa-miR-3137, hsa-miR-3138, hsa-miR-3140-3p, hsa-miR-3140-5p, hsa-miR-3141, hsa-miR-3142, hsa-miR-3143, hsa-miR-3144-3p, hsa-miR-3144-5p,
hsa-miR-3145-3p, hsa-miR-3145-5p, hsa-miR-3147, hsa-miR-3148, hsa-miR-3149, hsa-miR-3150a-3p, hsa-miR-3150a-5p, hsa-miR-3150b-3p, hsa-miR-3150b-5p, hsa-miR-3151-3p, hsa-miR-3151-5p, hsa-miR-3152-3p, hsa-miR-3152-5p, hsa-miR-3153, hsa-miR-3154, hsa-miR-3155a, hsa-miR-3155b, hsa-miR-3156-3p, hsa-miR-3156-5p, hsa-miR-3157-3p, hsa-miR-3157-5p, hsa-miR-3158-3p, hsa-miR-3158-5p, hsa-miR-3160-3p, hsa-miR-3160-5p,
hsa-miR-3161, hsa-miR-3162-3p, hsa-miR-3162-5p, hsa-miR-3163, hsa-miR-3164, hsa-miR-3165, hsa-miR-3166, hsa-miR-3167, hsa-miR-3169, hsa-miR-3170, hsa-miR-3173-3p, hsa-miR-3173-5p, hsa-miR-3175, hsa-miR-3177-3p, hsa-miR-3177-5p, hsa-miR-3178, hsa-miR-3179, hsa-miR-3180, hsa-miR-3180-3p, hsa-miR-3180-5p, hsa-miR-3182, hsa-miR-3183, hsa-miR-3184-3p, hsa-miR-3184-5p, hsa-miR-3185,
hsa-miR-3187-3p, hsa-miR-3187-5p, hsa-miR-3188, hsa-miR-3189-3p, hsa-miR-3189-5p, hsa-miR-3190-3p, hsa-miR-3190-5p, hsa-miR-3191-3p, hsa-miR-3191-5p, hsa-miR-3192-3p, hsa-miR-3192-5p, hsa-miR-3194-3p, hsa-miR-3196, hsa-miR-3198, hsa-miR-3199, hsa-miR-32-3p, hsa-miR-32-5p, hsa-miR-3200-3p, hsa-miR-3200-5p, hsa-miR-3202, hsa-miR-320a-3p, hsa-miR-320b, hsa-miR-320c, hsa-miR-320d, hsa-miR-320e,
hsa-miR-323a-3p, hsa-miR-323a-5p, hsa-miR-324-3p, hsa-miR-324-5p, hsa-miR-326, hsa-miR-328-3p, hsa-miR-328-5p, hsa-miR-329-3p, hsa-miR-329-5p, hsa-miR-330-3p, hsa-miR-330-5p, hsa-miR-331-3p, hsa-miR-335-3p, hsa-miR-335-5p, hsa-miR-337-3p, hsa-miR-338-3p, hsa-miR-338-5p, hsa-miR-339-5p, hsa-miR-33a-3p, hsa-miR-33a-5p, hsa-miR-33b-3p, hsa-miR-33b-5p, hsa-miR-340-3p, hsa-miR-340-5p, hsa-miR-342-3p,
hsa-miR-342-5p, hsa-miR-345-3p, hsa-miR-345-5p, hsa-miR-346, hsa-miR-34a-3p, hsa-miR-34a-5p, hsa-miR-34b-3p, hsa-miR-34b-5p, hsa-miR-34c-3p, hsa-miR-34c-5p, hsa-miR-3529-3p, hsa-miR-3529-5p, hsa-miR-3605-3p, hsa-miR-3605-5p, hsa-miR-3606-3p, hsa-miR-3606-5p, hsa-miR-3609, hsa-miR-361-3p, hsa-miR-361-5p, hsa-miR-3611, hsa-miR-3612, hsa-miR-3613-3p, hsa-miR-3613-5p, hsa-miR-3614-3p, hsa-miR-3614-5p,
hsa-miR-3616-3p, hsa-miR-3616-5p, hsa-miR-3617-3p, hsa-miR-3617-5p, hsa-miR-3619-5p, hsa-miR-362-3p, hsa-miR-362-5p, hsa-miR-3620-3p, hsa-miR-3622a-3p, hsa-miR-3622b-3p, hsa-miR-3622b-5p, hsa-miR-363-3p, hsa-miR-363-5p, hsa-miR-3646, hsa-miR-3649, hsa-miR-3650, hsa-miR-3652, hsa-miR-3654, hsa-miR-3655, hsa-miR-3658, hsa-miR-3659, hsa-miR-365a-3p, hsa-miR-365a-5p, hsa-miR-365b-3p, hsa-miR-365b-5p,
hsa-miR-3660, hsa-miR-3662, hsa-miR-3663-3p, hsa-miR-3663-5p, hsa-miR-3664-3p, hsa-miR-3664-5p, hsa-miR-3665, hsa-miR-3666, hsa-miR-3667-3p, hsa-miR-3667-5p, hsa-miR-3668, hsa-miR-367-3p, hsa-miR-367-5p, hsa-miR-3671, hsa-miR-3672, hsa-miR-3674, hsa-miR-3675-3p, hsa-miR-3675-5p, hsa-miR-3677-5p, hsa-miR-3678-3p, hsa-miR-3678-5p, hsa-miR-3679-3p, hsa-miR-3679-5p, hsa-miR-3680-3p, hsa-miR-3680-5p,
hsa-miR-3681-3p, hsa-miR-3681-5p, hsa-miR-3682-5p, hsa-miR-3685, hsa-miR-3686, hsa-miR-3688-3p, hsa-miR-3689a-3p, hsa-miR-3689b-3p, hsa-miR-3689c, hsa-miR-3689d, hsa-miR-369-3p, hsa-miR-3690, hsa-miR-3691-3p, hsa-miR-3691-5p, hsa-miR-3692-3p, hsa-miR-3692-5p, hsa-miR-370-3p, hsa-miR-370-5p, hsa-miR-3713, hsa-miR-3714, hsa-miR-371a-5p, hsa-miR-371b-3p, hsa-miR-371b-5p, hsa-miR-372-3p, hsa-miR-372-5p,
hsa-miR-373-3p, hsa-miR-373-5p, hsa-miR-374a-3p, hsa-miR-374a-5p, hsa-miR-374b-3p, hsa-miR-374b-5p, hsa-miR-374c-5p, hsa-miR-375-3p, hsa-miR-376a-2-5p, hsa-miR-376a-3p, hsa-miR-376a-5p, hsa-miR-376b-3p, hsa-miR-376c-3p, hsa-miR-377-3p, hsa-miR-377-5p, hsa-miR-378a-3p, hsa-miR-378a-5p, hsa-miR-378b, hsa-miR-378c, hsa-miR-378d, hsa-miR-378e, hsa-miR-378f, hsa-miR-378g, hsa-miR-378h, hsa-miR-378i,
hsa-miR-378j, hsa-miR-379-3p, hsa-miR-379-5p, hsa-miR-380-3p, hsa-miR-381-3p, hsa-miR-382-3p, hsa-miR-382-5p, hsa-miR-383-3p, hsa-miR-383-5p, hsa-miR-384, hsa-miR-3907, hsa-miR-3908, hsa-miR-3909, hsa-miR-3910, hsa-miR-3911, hsa-miR-3912-5p, hsa-miR-3913-3p, hsa-miR-3913-5p, hsa-miR-3914, hsa-miR-3916, hsa-miR-3918, hsa-miR-3919, hsa-miR-3920, hsa-miR-3921, hsa-miR-3922-5p,
hsa-miR-3924, hsa-miR-3925-3p, hsa-miR-3925-5p, hsa-miR-3926, hsa-miR-3927-3p, hsa-miR-3927-5p, hsa-miR-3929, hsa-miR-3934-3p, hsa-miR-3934-5p, hsa-miR-3935, hsa-miR-3936, hsa-miR-3937, hsa-miR-3938, hsa-miR-3939, hsa-miR-3940-3p, hsa-miR-3940-5p, hsa-miR-3941, hsa-miR-3942-3p, hsa-miR-3943, hsa-miR-3944-5p, hsa-miR-3960, hsa-miR-3972, hsa-miR-3973, hsa-miR-3974, hsa-miR-3975,
hsa-miR-3976, hsa-miR-3977, hsa-miR-3978, hsa-miR-409-3p, hsa-miR-409-5p, hsa-miR-410-3p, hsa-miR-411-3p, hsa-miR-411-5p, hsa-miR-412-3p, hsa-miR-421, hsa-miR-422a, hsa-miR-423-3p, hsa-miR-423-5p, hsa-miR-424-5p, hsa-miR-425-3p, hsa-miR-425-5p, hsa-miR-4251, hsa-miR-4252, hsa-miR-4253, hsa-miR-4254, hsa-miR-4256, hsa-miR-4257, hsa-miR-4259, hsa-miR-4260, hsa-miR-4261,
hsa-miR-4262, hsa-miR-4263, hsa-miR-4264, hsa-miR-4265, hsa-miR-4266, hsa-miR-4267, hsa-miR-4268, hsa-miR-4270, hsa-miR-4271, hsa-miR-4272, hsa-miR-4273, hsa-miR-4274, hsa-miR-4275, hsa-miR-4276, hsa-miR-4277, hsa-miR-4278, hsa-miR-4279, hsa-miR-4280, hsa-miR-4282, hsa-miR-4283, hsa-miR-4284, hsa-miR-4285, hsa-miR-4286, hsa-miR-4287, hsa-miR-4288,
hsa-miR-429, hsa-miR-4290, hsa-miR-4291, hsa-miR-4292, hsa-miR-4293, hsa-miR-4294, hsa-miR-4295, hsa-miR-4296, hsa-miR-4297, hsa-miR-4298, hsa-miR-4299, hsa-miR-4300, hsa-miR-4301, hsa-miR-4302, hsa-miR-4304, hsa-miR-4305, hsa-miR-4306, hsa-miR-4307, hsa-miR-4308, hsa-miR-4309, hsa-miR-431-5p, hsa-miR-4310, hsa-miR-4311, hsa-miR-4314, hsa-miR-4318,
hsa-miR-4319, hsa-miR-432-3p, hsa-miR-432-5p, hsa-miR-4320, hsa-miR-4322, hsa-miR-4323, hsa-miR-4324, hsa-miR-4325, hsa-miR-4326, hsa-miR-4327, hsa-miR-4328, hsa-miR-4329, hsa-miR-433-3p, hsa-miR-4330, hsa-miR-4418, hsa-miR-4420, hsa-miR-4421, hsa-miR-4422, hsa-miR-4423-5p, hsa-miR-4424, hsa-miR-4425, hsa-miR-4426, hsa-miR-4428, hsa-miR-4429, hsa-miR-4430,
hsa-miR-4433a-3p, hsa-miR-4433a-5p, hsa-miR-4433b-5p, hsa-miR-4434, hsa-miR-4435, hsa-miR-4436b-3p, hsa-miR-4436b-5p, hsa-miR-4437, hsa-miR-4438, hsa-miR-4439, hsa-miR-4441, hsa-miR-4443, hsa-miR-4445-3p, hsa-miR-4446-3p, hsa-miR-4446-5p, hsa-miR-4447, hsa-miR-4448, hsa-miR-4450, hsa-miR-4451, hsa-miR-4452, hsa-miR-4454, hsa-miR-4455, hsa-miR-4457, hsa-miR-4458, hsa-miR-4460,
hsa-miR-4463, hsa-miR-4464, hsa-miR-4465, hsa-miR-4466, hsa-miR-4467, hsa-miR-4468, hsa-miR-4469, hsa-miR-4472, hsa-miR-4475, hsa-miR-4476, hsa-miR-4477a, hsa-miR-4477b, hsa-miR-4478, hsa-miR-4479, hsa-miR-448, hsa-miR-4480, hsa-miR-4481, hsa-miR-4482-3p, hsa-miR-4482-5p, hsa-miR-4483, hsa-miR-4484, hsa-miR-4485-5p, hsa-miR-4486, hsa-miR-4487, hsa-miR-4488,
hsa-miR-4489, hsa-miR-4490, hsa-miR-4491, hsa-miR-4492, hsa-miR-4493, hsa-miR-4494, hsa-miR-4495, hsa-miR-4496, hsa-miR-4498, hsa-miR-4499, hsa-miR-449a, hsa-miR-449b-3p, hsa-miR-449b-5p, hsa-miR-449c-3p, hsa-miR-449c-5p, hsa-miR-4500, hsa-miR-4503, hsa-miR-4504, hsa-miR-4505, hsa-miR-4506, hsa-miR-4507, hsa-miR-4508, hsa-miR-4509, hsa-miR-450a-1-3p, hsa-miR-450a-2-3p,
hsa-miR-450b-3p, hsa-miR-450b-5p, hsa-miR-4510, hsa-miR-4511, hsa-miR-4512, hsa-miR-4513, hsa-miR-4514, hsa-miR-4516, hsa-miR-4517, hsa-miR-4518, hsa-miR-4519, hsa-miR-451a, hsa-miR-451b, hsa-miR-452-3p, hsa-miR-452-5p, hsa-miR-4521, hsa-miR-4522, hsa-miR-4523, hsa-miR-4524a-3p, hsa-miR-4524a-5p, hsa-miR-4524b-3p, hsa-miR-4524b-5p, hsa-miR-4525, hsa-miR-4526, hsa-miR-4527,
hsa-miR-4528, hsa-miR-4529-5p, hsa-miR-4530, hsa-miR-4531, hsa-miR-4533, hsa-miR-4534, hsa-miR-4536-5p, hsa-miR-4537, hsa-miR-4539, hsa-miR-454-3p, hsa-miR-454-5p, hsa-miR-455-3p, hsa-miR-455-5p, hsa-miR-4632-3p, hsa-miR-4632-5p, hsa-miR-4633-3p, hsa-miR-4634, hsa-miR-4635, hsa-miR-4638-3p, hsa-miR-4638-5p, hsa-miR-4639-3p, hsa-miR-4639-5p, hsa-miR-4640-5p, hsa-miR-4641, hsa-miR-4643,
hsa-miR-4644, hsa-miR-4645-3p, hsa-miR-4645-5p, hsa-miR-4646-3p, hsa-miR-4646-5p, hsa-miR-4647, hsa-miR-4648, hsa-miR-4649-3p, hsa-miR-4650-5p, hsa-miR-4651, hsa-miR-4652-3p, hsa-miR-4652-5p, hsa-miR-4653-5p, hsa-miR-4654, hsa-miR-4657, hsa-miR-4659a-3p, hsa-miR-4659b-3p, hsa-miR-466, hsa-miR-4660, hsa-miR-4661-3p, hsa-miR-4662a-5p, hsa-miR-4662b, hsa-miR-4663, hsa-miR-4664-5p, hsa-miR-4665-5p,
hsa-miR-4666a-3p, hsa-miR-4667-3p, hsa-miR-4667-5p, hsa-miR-4668-3p, hsa-miR-4668-5p, hsa-miR-4670-3p, hsa-miR-4670-5p, hsa-miR-4671-3p, hsa-miR-4672, hsa-miR-4673, hsa-miR-4675, hsa-miR-4676-3p, hsa-miR-4676-5p, hsa-miR-4678, hsa-miR-4679, hsa-miR-4680-3p, hsa-miR-4680-5p, hsa-miR-4681, hsa-miR-4682, hsa-miR-4683, hsa-miR-4684-5p, hsa-miR-4685-3p, hsa-miR-4685-5p, hsa-miR-4686, hsa-miR-4687-3p,
hsa-miR-4687-5p, hsa-miR-4688, hsa-miR-4689, hsa-miR-4690-3p, hsa-miR-4690-5p, hsa-miR-4691-3p, hsa-miR-4691-5p, hsa-miR-4692, hsa-miR-4693-3p, hsa-miR-4693-5p, hsa-miR-4694-3p, hsa-miR-4695-3p, hsa-miR-4695-5p, hsa-miR-4696, hsa-miR-4697-3p, hsa-miR-4697-5p, hsa-miR-4698, hsa-miR-4699-3p, hsa-miR-4700-3p, hsa-miR-4700-5p, hsa-miR-4701-3p, hsa-miR-4701-5p, hsa-miR-4703-3p, hsa-miR-4704-3p, hsa-miR-4704-5p,
hsa-miR-4705, hsa-miR-4706, hsa-miR-4708-3p, hsa-miR-4708-5p, hsa-miR-4709-3p, hsa-miR-4709-5p, hsa-miR-4710, hsa-miR-4711-5p, hsa-miR-4712-3p, hsa-miR-4712-5p, hsa-miR-4713-3p, hsa-miR-4713-5p, hsa-miR-4714-5p, hsa-miR-4715-3p, hsa-miR-4716-3p, hsa-miR-4716-5p, hsa-miR-4717-3p, hsa-miR-4718, hsa-miR-4719, hsa-miR-4720-3p, hsa-miR-4720-5p, hsa-miR-4721, hsa-miR-4722-3p, hsa-miR-4722-5p, hsa-miR-4723-3p

microRNA set: protein serine/threonine kinase activity (GO:0004674)
